Gene set: PMC4580625-pone.0138726.s006.xlsx-Immune Molecular modules-NCOA3 Mod NCOA3
Species: Homo sapiens
Database: Enrichr library Rummagene transcription factors
Study: PMC4580625
Set type: gene sets mined from supplementary tables of open-access papers
Resource: https://rummagene.com/

Genes (96):
- ABCB4 (ATP binding cassette subfamily B member 4)
- ACBD3 (acyl-CoA binding domain containing 3)
- ADAM19 (ADAM metallopeptidase domain 19)
- ADAM28 (ADAM metallopeptidase domain 28)
- ADD2 (adducin 2)
- AFF3 (ALF transcription elongation factor 3)
- AHNAK2 (AHNAK nucleoprotein 2)
- BANK1 (B cell scaffold protein with ankyrin repeats 1)
- BCL11A (BCL11 transcription factor A)
- BCL7A (BAF chromatin remodeling complex subunit BCL7A)
- BEND4 (BEN domain containing 4)
- BIRC3 (baculoviral IAP repeat containing 3)
- BLNK (B cell linker)
- CCDC50 (coiled-coil domain containing 50)
- CD22 (CD22 molecule)
- CD40 (CD40 molecule)
- CDCA7L (cell division cycle associated 7 like)
- CELSR1 (cadherin EGF LAG seven-pass G-type receptor 1)
- CHD7 (chromodomain helicase DNA binding protein 7)
- CIITA (class II major histocompatibility complex transactivator)
- COBLL1 (cordon-bleu WH2 repeat protein like 1)
- COL19A1 (collagen type XIX alpha 1 chain)
- CSNK1G3 (casein kinase 1 gamma 3)
- CXCR5 (C-X-C motif chemokine receptor 5)
- DCLRE1C (DNA cross-link repair 1C)
- DENND5B (DENN domain containing 5B)
- DMXL1 (Dmx like 1)
- DOP1B (DOP1 leucine zipper like protein B)
- DTX4 (deltex E3 ubiquitin ligase 4)
- EBF1 (EBF transcription factor 1)
- EIF2AK3 (eukaryotic translation initiation factor 2 alpha kinase 3)
- ENAH (ENAH actin regulator)
- FARP2 (FERM, ARH/RhoGEF and pleckstrin domain protein 2)
- FCHSD2 (FCH and double SH3 domains 2)
- FCRL1 (Fc receptor like 1)
- FCRL2 (Fc receptor like 2)
- GANC (glucosidase alpha, neutral C)
- GGA2 (golgi associated, gamma adaptin ear containing, ARF binding protein 2)
- GNG7 (G protein subunit gamma 7)
- GUCD1 (guanylyl cyclase domain containing 1)
- HDAC9 (histone deacetylase 9)
- HLA-DOA (major histocompatibility complex, class II, DO alpha)
- ICOSLG (inducible T cell costimulator ligand)
- IQCN (IQ motif containing N)
- ITPR1 (inositol 1,4,5-trisphosphate receptor type 1)
- KCNH8 (potassium voltage-gated channel subfamily H member 8)
- KHDRBS2 (KH RNA binding domain containing, signal transduction associated 2)
- KLHL14 (kelch like family member 14)
- L1CAM (L1 cell adhesion molecule)
- LAMA5 (laminin subunit alpha 5)
- LAMC1 (laminin subunit gamma 1)
- LARGE1 (LARGE xylosyl- and glucuronyltransferase 1)
- LIX1 (limb and CNS expressed 1)
- MATN1 (matrilin 1)
- MEF2C (myocyte enhancer factor 2C)
- MOB3B (MOB kinase activator 3B)
- MS4A1 (membrane spanning 4-domains A1)
- NCOA3 (nuclear receptor coactivator 3)
- NIBAN3 (niban apoptosis regulator 3)
- PALM2AKAP2 (PALM2 and AKAP2 fusion)
- PAWR (pro-apoptotic WT1 regulator)
- PAX5 (paired box 5)
- PIK3C2B (phosphatidylinositol-4-phosphate 3-kinase catalytic subunit type 2 beta)
- PIKFYVE (phosphoinositide kinase, FYVE-type zinc finger containing)
- PIP4P1 (phosphatidylinositol-4,5-bisphosphate 4-phosphatase 1)
- PLEKHA2 (pleckstrin homology domain containing A2)
- PLEKHG1 (pleckstrin homology and RhoGEF domain containing G1)
- PRDM2 (PR/SET domain 2)
- PRDM4 (PR/SET domain 4)
- PRKCE (protein kinase C epsilon)
- PTPRK (protein tyrosine phosphatase receptor type K)
- QSOX2 (quiescin sulfhydryl oxidase 2)
- RAB30 (RAB30, member RAS oncogene family)
- RABEP1 (rabaptin, RAB GTPase binding effector protein 1)
- RALGPS2 (Ral GEF with PH domain and SH3 binding motif 2)
- RASGRP3 (RAS guanyl releasing protein 3)
- SCN3A (sodium voltage-gated channel alpha subunit 3)
- SECISBP2L (SECIS binding protein 2 like)
- SIPA1L3 (signal induced proliferation associated 1 like 3)
- SLC2A5 (solute carrier family 2 member 5)
- SLC9A7 (solute carrier family 9 member A7)
- SMC6 (structural maintenance of chromosomes 6)
- SNX29 (sorting nexin 29)
- SNX29P2 (sorting nexin 29 pseudogene 2)
- STRBP (spermatid perinuclear RNA binding protein)
- SWAP70 (switching B cell complex subunit SWAP70)
- TCF4 (transcription factor 4)
- TMED8 (transmembrane p24 trafficking protein family member 8)
- TMEM131L (transmembrane 131 like)
- TNFRSF13C (TNF receptor superfamily member 13C)
- TRAK1 (trafficking kinesin protein 1)
- UGT8 (UDP glycosyltransferase 8)
- USP6NL (USP6 N-terminal like)
- UVRAG (UV radiation resistance associated)
- WDFY4 (WDFY family member 4)
- ZDHHC23 (zDHHC palmitoyltransferase 23)
